Organism: Homo sapiens
Source: miEAA, NPInter precursor

microRNAs (2):
- hsa-mir-181d
- hsa-mir-181c

microRNA set: NONHSAG047420
